# Sudden infant death syndrome

Organism: Homo sapiens
Source: Enrichr library Rare Diseases GeneRIF ARCHS4 Predictions
Set type: genes associated with a disease
Resource: https://www.ncbi.nlm.nih.gov/gene/about-generif

Genes (200):
BCL2L2, SVIL, PDLIM5, SYN1, DNM1, HJV, FABP3, NDRG4, TCEA3, TXLNB, PINK1, ADCY5, ASB10, TMOD1, KLHL38, CRY2, PERM1, TACC2, ATP2B2, LDB3, MB, KCNJ9, UNC45B, ATP2A2, TRDN,
MYO18A, ALDH2, IDS, SMPX, DIRAS1, PKD1, RHOQ, ENO3, PDK2, TSPAN9, SRL, CDK18, C10orf71, NDRG2, CASQ2, MFN2, XIRP1, CH17-472G23.4, HSPB7, FHL1, THRA, DNAJB2, LMOD2, TP53INP2, STBD1,
MYO18B, COX6A2, HSPB6, PTP4A3, PFKM, TOLLIP, LYNX1, SLC25A4, FYCO1, MAP4, PPP1R3A, RTN2, MYOM1, ITGA7, GPD1L, PRKACA, DHRS7C, NRAP, TOM1L2, SGCG, COQ8A, SYNM, POPDC2, RYR2, SNTA1,
OPTN, CAP2, CAMK2B, PEBP4, KIF1C, CMYA5, MAOB, RCAN2, LRRC14B, FBXO40, SHISA4, MAPRE3, NMRK2, GAS7, CAMK2A, TPPP, ACTN2, ARHGEF10L, MYOZ2, OBSCN, MYBPC3, TMEM38A, NEBL, MLIP, PPP1R3C,
DLG4, DES, TNS2, SORBS1, ASB2, CLIC5, NFE2L1, DCAF6, ADAM11, KCNIP2, PLEKHM2, SYNPO2L, COBL, WI2-1896O14.1, MYZAP, HHATL, EEF1A2, XIRP2, CKM, DUSP3, TNS1, SEPTIN5, PTGDS, CAMTA2, AC013461.1,
PGAM2, GOT1, RPL3L, BIN1, NPY6RP, FXYD1, JPH2, GABARAPL1, ACO2, MYOM2, ALPK3, SLC25A23, OGDH, LDHD, SLC4A3, TNNC1, ADSS1, TRIM63, KLHL31, SCN1B, LRRC2, CASQ1, CLCN4, MYH7, MYL3,
PLN, CRAT, HRC, MYOM3, CORO6, MYADML2, KCNJ12, SLC41A1, PDE4DIP, SGCA, SMCO1, PDLIM3, ABR, GNAO1, SPEG, CAND2, MRAS, CYP2J2, SPHKAP, FHOD3, PLPP7, PYGM, ATP1A2, SYNPO, CTIF,
S100A1, SEMA6C, APOBEC2, SPTBN4, CKMT2, FAIM2, TRIM54, ADPRHL1, SMYD1, HSPB8, TCAP, KLF9, MYPN, TTN, PPP1R12B, PPFIA4, CTNNA3, TEF, STYXL2, ZBTB47, LRRC39, CSRP3, FITM1, ABLIM2, RBM24
